Organism: Mus musculus
Source: Alliance of Genome Resources curated wild-type expression (part 1 of 2)
Aspect: anatomical structure

Genes expressed here (1096):
- Mapk8ip3: (TS23, RNA in situ)
- Hif1a (hypoxia inducible factor 1, alpha subunit): (TS23, RNA in situ)
- Gas5: (TS26, RNA in situ)
- Mga: (TS23, RNA in situ)
- Tgif2lx1: (TS23, RNA in situ)
- Zfpl1 (zinc finger like protein 1): (TS23, RNA in situ)
- Bhlhe22: (TS23, RNA in situ)
- Zfp169: (TS23, RNA in situ)
- Mest: (TS23, RNA in situ) PMID:28705898
- Smad7: (TS20, RNA in situ); (TS23, RNA in situ)
- Tardbp: (TS23, RNA in situ)
- Sp1: (TS23, RNA in situ)
- Prss8: (TS23, RNA in situ); (TS26, RNA in situ)
- Nkain1: (TS23, RNA in situ) PMID:28705898; (TS20, RNA in situ) PMID:28705898
- Cnot2: (TS23, RNA in situ)
- Fosl2 (fos-like antigen 2): (TS23, RNA in situ)
- Pou3f3: (TS21, RNA in situ) PMID:21491542; (TS23, RNA in situ)
- Csnk1e: (TS23, RNA in situ)
- Rnf180: (TS23, RNA in situ)
- Socs2: (TS20, RNA in situ) PMID:28705898; (TS23, RNA in situ) PMID:28705898
- Wif1: (TS23, RNA in situ) PMID:28705898
- Zfyve16 (zinc finger, FYVE domain containing 16): (TS23, RNA in situ)
- Fbxo11: (TS23, RNA in situ)
- Bach2: (TS23, RNA in situ)
- D130062J21Rik: (TS20, RNA in situ)
- Map2k7: (TS23, RNA in situ)
- Bcl11a: (TS23, RNA in situ)
- Zfand5: (TS23, RNA in situ)
- Bard1: (TS23, RNA in situ)
- Psmd14 (proteasome (prosome, macropain) 26S subunit, non-ATPase, 14): (TS23, RNA in situ)
- Spint2: (TS20, RNA in situ); (TS20, RNA in situ) PMID:17452023; 1 more
- Cers5: (TS23, RNA in situ)
- Timm9: (TS23, RNA in situ)
- Csnk1g2: (TS23, RNA in situ) PMID:21267068
- Maml3 (mastermind like transcriptional coactivator 3): (TS23, RNA in situ)
- Pcgf3: (TS23, RNA in situ)
- Gtf2ird1: (TS23, RNA in situ)
- Btf3: (TS23, RNA in situ)
- Traf5: (TS23, RNA in situ)
- Zfp180 (zinc finger protein 180): (TS23, RNA in situ)
- Cops5 (COP9 signalosome subunit 5): (TS23, RNA in situ)
- Greb1: (TS23, RNA in situ); (TS20, RNA in situ)
- Itpr1: (TS23, RNA in situ)
- Zfp639: (TS23, RNA in situ)
- Hoxb8: (TS23, RNA in situ) PMID:15042701; (TS23, RNA in situ); 3 more
- Tcf25: (TS23, RNA in situ)
- Agt: (TS22, immunohistochemistry) PMID:12657564; (TS23, immunohistochemistry) PMID:12657564
- Tox (thymocyte selection-associated high mobility group box): (TS23, RNA in situ)
- Repin1: (TS23, RNA in situ)
- Gtf2h3: (TS23, RNA in situ)
- Cdh1: (TS22, immunohistochemistry) PMID:36693318; (TS26, immunohistochemistry) PMID:17425782; 7 more
- Mtap: (TS20, RNA in situ)
- Mef2a: (TS23, RNA in situ)
- Ovol2: (TS23, RNA in situ)
- Baz2b (bromodomain adjacent to zinc finger domain, 2B): (TS23, RNA in situ)
- Tst: (TS23, RNA in situ)
- Baz2a: (TS23, RNA in situ)
- App: (TS26, RNA in situ)
- Irf3: (TS23, RNA in situ)
- Smad3: (TS23, RNA in situ); (TS22, immunohistochemistry) PMID:23537899; 1 more
- Cenpb: (TS23, RNA in situ)
- Ahctf1: (TS23, RNA in situ)
- Zfp764: (TS23, RNA in situ)
- Trim12c: (TS23, RNA in situ)
- Arnt: (TS23, RNA in situ)
- Zmynd19: (TS23, RNA in situ)
- Etv5: (TS23, RNA in situ); (TS23, RNA in situ) PMID:28705898; 1 more
- Pcna: (TS22, immunohistochemistry) PMID:23537899
- Slc16a7: (TS26, RNA in situ)
- Ints12: (TS23, RNA in situ)
- E2f6: (TS23, RNA in situ)
- Mta1 (metastasis associated 1): (TS27, RNA in situ)
- Foxj1: (TS23, RNA in situ)
- Ndrg1 (N-myc downstream regulated gene 1): (TS23, RNA in situ)
- Cxcl14: (TS20, RNA in situ) PMID:28705898; (TS23, RNA in situ) PMID:28705898
- Egr3: (TS23, RNA in situ)
- Thap4 (THAP domain containing 4): (TS23, RNA in situ)
- Kank1: (TS26, RNA in situ)
- Elavl1: (TS23, RNA in situ)
- D17H6S56E-5: (TS23, RNA in situ); (TS23, RNA in situ) PMID:32017326; 2 more
- Onecut3: (TS23, RNA in situ)
- Frk: (TS26, RNA in situ)
- Zfp260: (TS23, RNA in situ)
- Pcdh19: (TS26, RNA in situ) PMID:16682261
- Cyp4x1: (TS23, RNA in situ)
- Gpc3: (TS23, RNA in situ); (TS21, immunohistochemistry) PMID:15925496
- Dlx2 (distal-less homeobox 2): (TS23, RNA in situ)
- Zfp334: (TS23, RNA in situ)
- Zkscan6: (TS23, RNA in situ)
- Rnf41: (TS23, RNA in situ)
- Ppp2cb: (TS23, RNA in situ)
- Zfp36l1: (TS23, RNA in situ)
- Thap7: (TS23, RNA in situ)
- Med6: (TS23, RNA in situ)
- Stx3: (TS25, immunohistochemistry) PMID:10469351
- Ubtf: (TS23, RNA in situ)
- Srf: (TS23, RNA in situ)
- Paics: (TS20, RNA in situ)
- Bmp4: (TS20, RNA in situ) PMID:31242448
- Polr1h (RNA polymerase I subunit H): (TS23, RNA in situ)
- Rgs2 (regulator of G-protein signaling 2): (TS23, RNA in situ)
- Zik1 (zinc finger protein interacting with K protein 1): (TS23, RNA in situ)
- Stat4: (TS23, RNA in situ)
- Tcf7: (TS20, RNA in situ) PMID:28705898; (TS23, RNA in situ) PMID:28705898; 1 more
- Ascl1: (TS23, RNA in situ)
- Etv3: (TS23, RNA in situ)
- Phf23: (TS23, RNA in situ)
- Sox30: (TS23, RNA in situ)
- Dmtf1: (TS23, RNA in situ)
- Arrb1: (TS23, RNA in situ)
- Taf9: (TS23, RNA in situ)
- Sema5a: (TS23, RNA in situ)
- Hltf: (TS24, immunohistochemistry) PMID:36130284; (TS25, immunohistochemistry) PMID:36130284; 1 more
- Zfp275 (zinc finger protein 275): (TS23, RNA in situ)
- Cachd1: (TS23, RNA in situ) PMID:28705898; (TS20, RNA in situ) PMID:28705898
- Sdc4: (TS23, RNA in situ); (TS23, RNA in situ) PMID:18346943
- Rcbtb1: (TS23, RNA in situ)
- Wdfy2: (TS23, RNA in situ)
- Epha4: (TS23, RNA in situ) PMID:28705898; (TS20, RNA in situ) PMID:28705898; 1 more
- Zfp324: (TS23, RNA in situ)
- Cirsr: (TS23, RNA in situ)
- Phf12: (TS23, RNA in situ)
- Arf1: (TS23, RNA in situ)
- Hoxd4: (TS25, RNA in situ) PMID:15042701; (TS20, RNA in situ) PMID:15042701; 3 more
- Slc35a3: (TS26, RNA in situ)
- Zfp219: (TS23, RNA in situ)
- Ppp2r1a: (TS23, RNA in situ)
- Birc3: (TS23, RNA in situ)
- Sin3b: (TS23, RNA in situ)
- Zbtb18: (TS23, RNA in situ)
- Smad5: (TS23, RNA in situ)
- Rprm: (TS20, RNA in situ) PMID:28705898; (TS23, RNA in situ) PMID:28705898
- Champ1: (TS23, RNA in situ)
- Pogz: (TS23, RNA in situ)
- Hoxd8: (TS20, RNA in situ) PMID:15042701; (TS23, RNA in situ) PMID:15042701; 2 more
- Tes (testin LIM domain protein): (TS23, RNA in situ)
- Plekha1: (TS26, RNA in situ)
- Stab2: (TS23, RNA in situ)
- Zyx: (TS23, RNA in situ)
- Snapc2: (TS23, RNA in situ)
- Krt8: (TS22, immunohistochemistry); (TS22, immunohistochemistry) PMID:38692273; 6 more
- Trim32: (TS23, RNA in situ)
- Gtf2a1: (TS23, RNA in situ)
- Wwc1: (TS23, RNA in situ)
- Mycn: (TS23, RNA in situ) PMID:28705898; (TS20, RNA in situ) PMID:28705898
- Daxx: (TS23, RNA in situ)
- Rnf7: (TS23, RNA in situ)
- Axin2: (TS20, RNA in situ) PMID:28705898; (TS23, RNA in situ) PMID:21267068; 3 more
- Zfp626: (TS23, RNA in situ)
- Grhl2: (TS23, RNA in situ)
- Smad4: (TS23, RNA in situ)
- Hsf1: (TS23, RNA in situ)
- Smarcd2: (TS23, RNA in situ)
- Sf1: (TS23, RNA in situ)
- Zbtb38: (TS23, RNA in situ)
- Gprc5b: (TS23, RNA in situ); (TS23, RNA in situ) PMID:19000842
- Creb3l2: (TS23, RNA in situ)
- Hmgb2: (TS23, RNA in situ); (TS27, RNA in situ)
- Rbm4: (TS23, RNA in situ)
- Sema3f (sema domain, immunoglobulin domain (Ig), short basic domain, secreted, (semaphorin) 3F): (TS23, RNA in situ)
- Fzd8: (TS19, RNA in situ) PMID:30978219
- Ptch1: (TS23, RNA in situ); (TS28, RNA in situ); 1 more
- Dstyk: (TS21, immunohistochemistry) PMID:35216141; (TS23, immunohistochemistry) PMID:35216141
- Gria4: (TS21, RNA in situ)
- Dpf1: (TS23, RNA in situ)
- Smarcc1: (TS23, RNA in situ)
- Foxm1: (TS23, RNA in situ)
- Ash2l: (TS23, RNA in situ)
- Aktip: (TS26, RNA in situ)
- Zfp92: (TS23, RNA in situ)
- Sall4: (TS19, immunohistochemistry) PMID:23825698
- Zfhx3: (TS23, RNA in situ)
- Pkhd1l1: (TS23, RNA in situ)
- Atf6b: (TS23, RNA in situ)
- Zkscan8: (TS23, RNA in situ)
- Tbx6: (TS23, RNA in situ)
- Zic4: (TS23, RNA in situ)
- Fiz1: (TS23, RNA in situ)
- Ltn1: (TS23, RNA in situ)
- Ssr2: (TS23, RNA in situ)
- Jrk: (TS23, RNA in situ)
- A630001G21Rik: (TS23, RNA in situ)
- Nuak1: (TS26, RNA in situ)
- Rcor3: (TS23, RNA in situ)
- Deaf1: (TS23, RNA in situ)
- Zfp526 (zinc finger protein 526): (TS23, RNA in situ)
- Akt2: (TS23, RNA in situ)
- Ddt: (TS21, RNA in situ)
- Zfp369: (TS23, RNA in situ)
- Foxp1: (TS23, RNA in situ)
- Hmgb1 (high mobility group box 1): (TS23, RNA in situ); (TS27, RNA in situ)
- Fgfr1: (TS23, immunohistochemistry) PMID:35216141; (TS26, RNA in situ); 1 more
- Hmgn1: (TS23, RNA in situ)
- Kat2a: (TS23, RNA in situ)
- Dhcr7 (7-dehydrocholesterol reductase): (TS23, RNA in situ)
- Gata3 (GATA binding protein 3): (TS23, RNA in situ) PMID:21949185; (TS23, RNA in situ); 5 more
- Prkce: (TS23, RNA in situ)
- Cacna2d2: (TS23, RNA in situ)
- Tcf7l2 (transcription factor 7 like 2, T cell specific, HMG box): (TS23, RNA in situ)
- Spryd4: (TS23, RNA in situ)
- Sp6: (TS23, RNA in situ)
- Hs3st3b1: (TS23, RNA in situ) PMID:28705898; (TS23, RNA in situ) PMID:32017326; 2 more
- Kdm4c: (TS23, RNA in situ)
- Dctd: (TS23, RNA in situ) PMID:28705898; (TS20, RNA in situ) PMID:28705898
- Hmbox1: (TS23, RNA in situ)
- Eif5: (TS23, RNA in situ)
- Uhrf2: (TS23, RNA in situ)
- Ing2: (TS23, RNA in situ)
- Lcn2: (TS27, RNA in situ) PMID:33197428; (TS23, RNA in situ) PMID:28705898; 1 more
- Bud31: (TS23, RNA in situ)
- Neurod6: (TS23, RNA in situ)
- Amfr: (TS23, RNA in situ)
- Ttk (Ttk protein kinase): (TS23, RNA in situ) PMID:28705898; (TS20, RNA in situ) PMID:28705898
- Polr2i: (TS23, RNA in situ)
- Pygo2: (TS26, immunohistochemistry) PMID:17425782; (TS23, RNA in situ) PMID:21267068
- Cthrc1: (TS20, RNA in situ)
- Nr2f6 (nuclear receptor subfamily 2, group F, member 6): (TS23, RNA in situ)
- Mybl1 (Myb proto-oncogene like 1): (TS23, RNA in situ)
- Ube2k: (TS21, immunohistochemistry) PMID:35216141; (TS23, immunohistochemistry) PMID:35216141
- Ung: (TS20, RNA in situ) PMID:28705898; (TS23, RNA in situ) PMID:28705898
- Kdm4a: (TS23, RNA in situ)
- Ggnbp2: (TS23, RNA in situ)
- Ogfrl1: (TS23, RNA in situ)
- Litaf: (TS23, RNA in situ)
- Morf4l2 (mortality factor 4 like 2): (TS23, RNA in situ)
- Mycl: (TS23, RNA in situ)
- Rps6ka6: (TS20, RNA in situ)
- Gtf2i: (TS23, RNA in situ)
- Nhlh1: (TS23, RNA in situ)
- Pias1 (protein inhibitor of activated STAT 1): (TS23, RNA in situ)
- Mllt10: (TS23, RNA in situ)
- Aggf1: (TS27, RNA in situ)
- H2-DMa (histocompatibility 2, class II, locus DMa): (TS23, RNA in situ)
- Hoxb5 (homeobox B5): (TS23, RNA in situ) PMID:15042701; (TS25, RNA in situ) PMID:15042701; 2 more
- Emx2: (TS18, RNA in situ) PMID:21281623; (TS20, RNA in situ); 1 more
- Tbc1d14: (TS26, RNA in situ)
- Efna4: (TS23, RNA in situ)
- Rara: (TS23, RNA in situ); (TS22, RNA in situ) PMID:10021334
- Timm10: (TS23, RNA in situ)
- Six4: (TS23, RNA in situ)
- Pcbp4: (TS20, RNA in situ) PMID:28705898; (TS23, RNA in situ) PMID:28705898
- Kdelr1 (KDEL (Lys-Asp-Glu-Leu) endoplasmic reticulum protein retention receptor 1): (TS23, RNA in situ)
- Zfp523: (TS23, RNA in situ)
- Tbx15: (TS23, RNA in situ)
- Anapc11 (anaphase promoting complex subunit 11): (TS27, RNA in situ)
- Ncor1: (TS23, RNA in situ)
- Slc8a1: (TS26, RNA in situ)
- Zfp213: (TS23, RNA in situ)
- Rnf111: (TS23, RNA in situ)
- Dcun1d3: (TS23, RNA in situ)
- Cadm1: (TS23, RNA in situ) PMID:28705898
- Nnat: (TS20, RNA in situ) PMID:28705898; (TS23, RNA in situ) PMID:28705898
- Cnot7: (TS23, RNA in situ)
- Ticam1: (TS23, RNA in situ)
- Skp1: (TS23, RNA in situ)
- Fstl1: (TS22, RNA in situ) PMID:17129766
- Pbx2: (TS23, RNA in situ)
- Trib2: (TS21, RNA in situ) PMID:18593568; (TS22, knock-in reporter) PMID:18593568
- Timm13: (TS23, RNA in situ)
- Ezh2: (TS23, RNA in situ)
- Cttn (cortactin): (TS27, RNA in situ)
- Wnt9b: (TS23, RNA in situ); (TS23, RNA in situ) PMID:21267068; 6 more
- Obox5: (TS23, RNA in situ)
- Macf1: (TS23, RNA in situ)
- Synj2bp (synaptojanin 2 binding protein): (TS23, RNA in situ)
- Chadl: (TS20, RNA in situ) PMID:28705898; (TS23, RNA in situ) PMID:28705898
- Tcea2: (TS23, RNA in situ)
- Cxxc1: (TS23, RNA in situ)
- Phip: (TS23, RNA in situ)
- Tbp: (TS23, RNA in situ)
- Zranb1: (TS23, RNA in situ)
- Zmat5 (zinc finger, matrin type 5): (TS23, RNA in situ)
- Zfy1: (TS23, RNA in situ)
- Tfam: (TS23, RNA in situ)
- Nfyb: (TS23, RNA in situ)
- Nr1i3: (TS23, RNA in situ)
- Mgst1: (TS26, RNA in situ)
- Rnf185: (TS23, RNA in situ)
- Ing5: (TS23, RNA in situ)
- Trim47: (TS23, RNA in situ)
- Mixl1: (TS23, RNA in situ)
- Ddx21: (TS20, RNA in situ)
- Zmynd8: (TS23, RNA in situ)
- Slco4c1: (TS21, RNA in situ); (TS20, RNA in situ) PMID:28705898; 5 more
- Trim27: (TS23, RNA in situ)
- Supt5: (TS23, RNA in situ)
- Glmn (glomulin, FKBP associated protein): (TS23, RNA in situ)
- Mdm2: (TS23, RNA in situ)
- Gdf6: (TS19, RNA in situ) PMID:32737436; (TS22, RNA in situ) PMID:32737436; 1 more
- Gopc: (TS21, RNA in situ); (TS20, RNA in situ)
- Zmym5: (TS23, RNA in situ)
- Nfya: (TS23, RNA in situ)
- Clu: (TS20, RNA in situ)
- Cpsf4: (TS23, RNA in situ)
- Tsc22d4: (TS23, RNA in situ)
- Rlf: (TS23, RNA in situ)
- Hoxd9: (TS23, RNA in situ) PMID:15042701; (TS23, RNA in situ); 3 more
- Ms4a6b (membrane-spanning 4-domains, subfamily A, member 6B): (TS23, RNA in situ)
- Rnf20: (TS23, RNA in situ)
- Zbtb24: (TS23, RNA in situ)
- Ros1 (Ros1 proto-oncogene, receptor tyrosine kinase): (TS22, RNA in situ) PMID:7990960; (TS23, RNA in situ) PMID:28705898; 2 more
- Zfp612 (zinc finger protein 612): (TS23, RNA in situ)
- Mex3c: (TS23, RNA in situ)
- Sh3bgrl: (TS20, RNA in situ)
- Etv6 (ets variant 6): (TS23, RNA in situ)
- Fxyd6: (TS23, RNA in situ) PMID:28705898
- Zfp282: (TS23, RNA in situ)
- Taf5l: (TS23, RNA in situ)
- Trim3: (TS23, RNA in situ)
- Zfp354b: (TS23, RNA in situ)
- Gm12397: (TS20, RNA in situ) PMID:28705898; (TS23, RNA in situ) PMID:28705898
- Rnf24: (TS23, RNA in situ)
- Taf11: (TS23, RNA in situ)
- Ctnnd2: (TS23, RNA in situ) PMID:28705898; (TS20, RNA in situ) PMID:28705898
- Hoxc8: (TS23, RNA in situ)
- Csnk2a2: (TS23, RNA in situ)
- Rnf115: (TS23, RNA in situ)
- Ajuba (ajuba LIM protein): (TS23, RNA in situ)
- Zfp24: (TS23, RNA in situ)
- Rere: (TS23, RNA in situ)
- Smarcd1: (TS23, RNA in situ)
- Cux1: (TS23, RNA in situ); (TS20, RNA in situ) PMID:8840273
- Tbx2: (TS21, RNA in situ)
- Sharpin: (TS23, RNA in situ)
- B4galnt4: (TS23, RNA in situ) PMID:28705898; (TS20, RNA in situ) PMID:28705898
- Prdm15: (TS23, RNA in situ)
- Crispld2: (TS23, RNA in situ) PMID:28705898; (TS20, RNA in situ) PMID:28705898
- Gzf1: (TS23, RNA in situ)
- Ahnak: (TS23, RNA in situ)
- Gfra1: (TS27, knock-in reporter) PMID:23542432; (TS23, knock-in reporter) PMID:23542432; 6 more
- Cib2: (TS23, RNA in situ) PMID:28705898; (TS20, RNA in situ) PMID:28705898
- Fhl1: (TS23, RNA in situ); (TS27, RNA in situ)
- Abcc4: (TS23, RNA in situ) PMID:28705898; (TS20, RNA in situ) PMID:28705898
- Atf5: (TS23, RNA in situ)
- Mapk14: (TS25, immunohistochemistry) PMID:19268530
- Frem2: (TS23, RNA in situ) PMID:28705898; (TS20, RNA in situ) PMID:28705898
- Fhl3: (TS23, RNA in situ)
- Dusp6: (TS22, RNA in situ) PMID:12128234; (TS23, RNA in situ)
- Foxs1: (TS23, RNA in situ)
- Scnn1g: (TS26, RNA in situ)
- Casp4: (TS23, RNA in situ)
- Stmn1: (TS23, RNA in situ) PMID:28705898; (TS20, RNA in situ) PMID:28705898
- Zpr1: (TS23, RNA in situ)
- Slc27a6: (TS23, RNA in situ) PMID:28705898; (TS20, RNA in situ) PMID:28705898
- Ring1: (TS23, RNA in situ)
- Zmat2: (TS23, RNA in situ)
- Map2k6 (mitogen-activated protein kinase kinase 6): (TS23, RNA in situ)
- Adipor1: (TS23, RNA in situ)
- Zfp521: (TS23, RNA in situ)
- Zfp740: (TS23, RNA in situ)
- Nherf1: (TS23, RNA in situ)
- Mboat1: (TS26, RNA in situ)
- Cldn6: (TS20, RNA in situ)
- Lasp1 (LIM and SH3 protein 1): (TS23, RNA in situ)
- Pbk: (TS20, RNA in situ) PMID:28705898; (TS23, RNA in situ) PMID:28705898
- Arhgef12: (TS23, RNA in situ)
- Zkscan3: (TS23, RNA in situ)
- Prickle2: (TS21, RNA in situ)
- Pias3: (TS23, RNA in situ)
- Arnt2: (TS20, RNA in situ) PMID:28705898; (TS23, RNA in situ) PMID:28705898; 1 more
- Olig3 (oligodendrocyte transcription factor 3): (TS23, RNA in situ)
- Pcgf1: (TS23, RNA in situ)
- Baz1b: (TS23, RNA in situ)
- Znrf1: (TS23, RNA in situ)
- Tfap4: (TS23, RNA in situ)
- Pkdcc: (TS23, RNA in situ) PMID:28705898
- Trim26: (TS23, RNA in situ)
- Kdm5c (lysine demethylase 5C): (TS23, RNA in situ)
- Zfp9: (TS23, RNA in situ)
- Zfp398: (TS23, RNA in situ)
- Rnf4: (TS23, RNA in situ)
- Chrnb2: (TS23, RNA in situ)
- Dido1: (TS23, RNA in situ)
- Cdca7: (TS23, RNA in situ) PMID:28705898
- Trp53rkb: (TS23, RNA in situ)
- Sostdc1 (sclerostin domain containing 1): (TS21, RNA in situ) PMID:14623234
- Nectin2: (TS23, RNA in situ)
- Sp2: (TS23, RNA in situ)
- Rfx1: (TS23, RNA in situ)
- Trim16: (TS23, RNA in situ)
- M6pr: (TS23, RNA in situ)
- Pacsin2: (TS27, immunohistochemistry) PMID:23235565
- Moxd1 (monooxygenase, DBH-like 1): (TS23, RNA in situ) PMID:28705898; (TS20, RNA in situ) PMID:28705898
- Zfp628: (TS23, RNA in situ)
- Pgam1: (TS20, RNA in situ)
- Crlf1: (TS20, RNA in situ) PMID:28705898; (TS23, RNA in situ); 2 more
- Zfp146: (TS23, RNA in situ)
- Mterf3: (TS23, RNA in situ)
- Zfp292: (TS23, RNA in situ)
- Rab3ip: (TS23, RNA in situ)
- Rhoa: (TS20, RNA in situ)
- Ppm1l (protein phosphatase 1 (formerly 2C)-like): (TS26, RNA in situ)
- Ackr3: (TS21, RNA in situ)
- Cdc42: (TS23, RNA in situ); (TS23, RNA in situ) PMID:21267068
- Glis1: (TS23, RNA in situ)
- Pde8b: (TS26, RNA in situ)
- Zfp143: (TS23, RNA in situ)
- Dcp1a: (TS23, RNA in situ)
- Rbpms: (TS23, RNA in situ)
- Rnf146: (TS27, RNA in situ)
- Elf4: (TS23, RNA in situ)
- Fbn2: (TS23, RNA in situ) PMID:28705898
- Satb2: (TS27, RNA in situ)
- Hmg20b: (TS23, RNA in situ)
- Mtf2: (TS23, RNA in situ)
- Zfp277: (TS23, RNA in situ)
- Nfe2l1: (TS23, RNA in situ)
- Klhl12: (TS23, RNA in situ)
- Sema3c: (TS26, RNA in situ)
- Sox13: (TS23, RNA in situ)
- Zfp27: (TS23, RNA in situ)
- Srebf1: (TS23, RNA in situ)
- Foxn2: (TS23, RNA in situ)
- Smarcal1: (TS23, RNA in situ)
- Gtf3c1: (TS23, RNA in situ)
- Gtf2h2: (TS23, RNA in situ)
- Smpdl3a: (TS23, RNA in situ)
- Tbx19: (TS23, RNA in situ)
- Krt23: (TS27, RNA in situ); (TS26, RNA in situ)
- Calb1: (TS23, RNA in situ) PMID:28705898; (TS20, immunohistochemistry) PMID:34880332; 8 more
- Mkx: (TS21, RNA in situ) PMID:16408284
- Sox9: (TS20, RNA in situ) PMID:8787755; (TS23, RNA in situ); 4 more
- Cdca7l: (TS20, RNA in situ) PMID:28705898; (TS23, RNA in situ) PMID:28705898
- E2f1: (TS23, RNA in situ)
- Zfx: (TS23, RNA in situ)
- Traf7 (TNF receptor-associated factor 7): (TS23, immunohistochemistry) PMID:40650197; (TS21, immunohistochemistry) PMID:40650197
- Med23: (TS23, RNA in situ)
- Sdk2: (TS20, immunohistochemistry) PMID:15213259; (TS23, immunohistochemistry) PMID:15213259
- Hnrnpm: (TS23, RNA in situ)
- Esrp2 (epithelial splicing regulatory protein 2): (TS23, RNA in situ)
- Prdm16: (TS23, RNA in situ)
- Tfap2a (transcription factor AP-2, alpha): (TS23, RNA in situ); (TS23, RNA in situ) PMID:19000842
- Rnf11: (TS23, RNA in situ)
- Zfp319: (TS23, RNA in situ)
- Hoxb2: (TS23, RNA in situ) PMID:15042701; (TS25, RNA in situ) PMID:15042701; 2 more
- Pax2: (TS19, immunohistochemistry) PMID:28535371; (TS21, RNA in situ) PMID:12482961; 9 more
- Mta3: (TS23, RNA in situ)
- Naip2: (TS23, RNA in situ)
- Plxnb1: (TS21, RNA in situ) PMID:18799546; (TS25, knock-in reporter) PMID:18799546
- Zfp90: (TS23, RNA in situ)
- Fbln2 (fibulin 2): (TS23, RNA in situ) PMID:28705898; (TS20, RNA in situ) PMID:28705898
- Vps72: (TS23, RNA in situ)
- Fus: (TS23, RNA in situ)
- Med1: (TS23, RNA in situ)
- Sfrp2: (TS20, RNA in situ) PMID:28705898; (TS23, RNA in situ) PMID:28705898
- Limk1: (TS23, RNA in situ)
- Zfp382: (TS23, RNA in situ)
- Zfp51: (TS23, RNA in situ)
- Pex5: (TS23, RNA in situ)
- Tfcp2: (TS23, RNA in situ)
- Eda2r: (TS23, immunohistochemistry) PMID:40650197; (TS21, immunohistochemistry) PMID:40650197
- Mrtfb: (TS23, RNA in situ)
- Eed: (TS23, RNA in situ)
- Fgf20: (TS23, RNA in situ)
- Homer2: (TS23, RNA in situ)
- Sp3: (TS23, RNA in situ)
- Mta2: (TS23, RNA in situ)
- Rps9 (ribosomal protein S9): (TS21, RNA in situ)
- Zfyve27: (TS23, RNA in situ)
- Evx1: (TS23, RNA in situ)
- Ciz1: (TS23, RNA in situ)
- Gtf2h4: (TS23, RNA in situ)
- Git2: (TS23, RNA in situ)
- Zfp397: (TS23, RNA in situ)
- Arl2bp: (TS20, RNA in situ)
- Hs3st3a1: (TS23, RNA in situ) PMID:32017326; (TS23, RNA in situ) PMID:28705898; 1 more
- Scmh1: (TS23, RNA in situ)
- Taf15: (TS23, RNA in situ)
- Zfp426: (TS23, RNA in situ)
- Nfatc3: (TS23, RNA in situ)
- Bzw2: (TS23, RNA in situ)
- Mafg: (TS23, RNA in situ)
- Rnf5: (TS23, RNA in situ)
- Kdm4b: (TS23, RNA in situ)
- Sema6a: (TS20, RNA in situ) PMID:28705898; (TS23, RNA in situ) PMID:28705898
- Tmem47: (TS20, immunohistochemistry) PMID:17195181
- Nampt: (TS23, RNA in situ)
- Capn6: (TS23, RNA in situ) PMID:28705898; (TS20, RNA in situ) PMID:28705898
- Pcnt: (TS20, RNA in situ)
- Ak1: (TS20, RNA in situ) PMID:28705898; (TS23, RNA in situ) PMID:28705898
- Ehf: (TS23, RNA in situ) PMID:19000842; (TS23, RNA in situ)
- Mrpl24: (TS23, RNA in situ)
- Taf4b (TATA-box binding protein associated factor 4b): (TS23, RNA in situ)
- Ikbkb: (TS23, RNA in situ)
- Zranb2: (TS23, RNA in situ)
- Hes7: (TS23, RNA in situ)
- Pcgf2: (TS23, RNA in situ)
- Atf2: (TS23, RNA in situ)
- Man1a2: (TS23, RNA in situ)
- Ccl27a: (TS23, RNA in situ)
- Hmga1: (TS23, RNA in situ)
- Ccnd1: (TS23, RNA in situ) PMID:28705898; (TS20, RNA in situ) PMID:28705898
- Pgm2l1: (TS20, RNA in situ) PMID:28705898; (TS23, RNA in situ) PMID:28705898
- Scx: (TS23, RNA in situ)
- Fgf12: (TS23, RNA in situ)
- Hmgn2: (TS25, RNA in situ) PMID:11683498; (TS23, RNA in situ)
- Id4: (TS23, RNA in situ); (TS27, RNA in situ)
- Fzd6: (TS23, RNA in situ) PMID:21267068; (TS19, RNA in situ) PMID:30978219
- Sqstm1: (TS23, RNA in situ)
- Dzip1: (TS23, RNA in situ)
- Kctd5: (TS23, RNA in situ)
- Brd4: (TS23, RNA in situ)
- Rest: (TS23, RNA in situ)
- Zfp384: (TS23, RNA in situ)
- Ercc6: (TS23, RNA in situ)
- Lsr: (TS23, RNA in situ)
- Rnf138: (TS23, RNA in situ)
- Igfbp2: (TS21, RNA in situ)
- Lamtor3: (TS23, RNA in situ)
- Stard4: (TS23, RNA in situ)
- Itgb7: (TS20, RNA in situ)
- Phc1: (TS20, RNA in situ); (TS23, RNA in situ)
- Ctxn3: (TS21, RNA in situ)
- Sertad2: (TS23, RNA in situ)
- Bach1: (TS23, RNA in situ)
- Hnf1b: (TS23, RNA in situ); (TS27, RNA in situ)
- Pknox1: (TS23, RNA in situ)
- Trib1: (TS21, RNA in situ) PMID:18593568
- Zfp207: (TS23, RNA in situ)
- Npnt: (TS23, RNA in situ)
- Zfhx2: (TS23, RNA in situ)
- Nr6a1: (TS23, RNA in situ)
- Cited2: (TS27, RNA in situ)
- Sim1: (TS23, RNA in situ) PMID:16545622
- Trak2: (TS23, RNA in situ)
- Smurf2: (TS23, RNA in situ)
- Fgfr2: (TS21, immunohistochemistry) PMID:35216141; (TS23, RNA in situ); 2 more
- Hdac2 (histone deacetylase 2): (TS23, RNA in situ)
- Aldh7a1: (TS26, RNA in situ)
- Six5: (TS23, RNA in situ)
- Tfap2b: (TS23, RNA in situ)
- Capg: (TS23, RNA in situ)
- Panx1: (TS23, RNA in situ) PMID:28705898; (TS20, RNA in situ) PMID:28705898

Structure: ureteric tip
Identifier: EMAPA:27605
Parent terms: part of ureteric bud; part of primitive collecting duct; part of nephrogenic zone; part of collecting duct
